SIRT4 (Homo sapiens): relations recorded in curated interaction databases

SIRT4 interacts with AARS2 (IntAct) [PMID 25525879]; ACAD9 (IntAct) [PMID 25525879]; ACADVL (IntAct) [PMID 25525879]; ACAT1 (IntAct) [PMID 25525879]; ACOT9 (IntAct) [PMID 25525879]; ACSF2 (IntAct) [PMID 25525879]; ACSF3 (IntAct) [PMID 25525879]; ALAS1 (IntAct) [PMID 25525879]; ALDH18A1 (IntAct) [PMID 25525879]; ALDH1L1 (IntAct) [PMID 25525879]; ALDH1L2 (IntAct) [PMID 25525879]; ALDH2 (IntAct) [PMID 25525879]; BCAT2 (BioGRID) [PMID 32467562]; BCKDHA (IntAct) [PMID 25525879]; CLPX (IntAct) [PMID 25525879]; CNP (IntAct) [PMID 25525879]; CPOX (IntAct) [PMID 25525879]; CYB5R1 (IntAct) [PMID 25525879]; DAP3 (IntAct) [PMID 25525879]; DBT (IntAct) [PMID 25525879]; DHX30 (IntAct) [PMID 25525879]; DLAT (IntAct) [PMID 25525879]; DLD (IntAct) [PMID 25525879]; DLST (IntAct) [PMID 25525879]; DNPEP (IntAct) [PMID 25525879].
SIRT4 interacts with ECH1 (IntAct) [PMID 25525879]; ECHS1 (IntAct) [PMID 25525879]; ETFA (IntAct) [PMID 25525879]; ETHE1 (IntAct) [PMID 25525879]; FANCA (BioGRID) [PMID 28215707]; FASTKD5 (IntAct) [PMID 25525879]; FLAD1 (IntAct) [PMID 25525879]; GARS1 (IntAct) [PMID 25525879]; GCDH (IntAct) [PMID 25525879]; GLUD1 (IntAct) [PMID 25525879]; GPT2 (IntAct) [PMID 25525879]; GPX1 (IntAct) [PMID 25525879]; HADHA (IntAct) [PMID 25525879]; HDAC6 (IntAct) [PMID 25525879]; HDHD5 (IntAct) [PMID 25525879]; HMGCL (IntAct) [PMID 25525879]; HSD17B10 (IntAct) [PMID 25525879]; HSPD1 (IntAct/BioGRID) [PMID 25525879, 26186194, 28514442, 33961781]; IARS2 (IntAct) [PMID 25525879]; IBA57 (IntAct) [PMID 25525879]; IDE (IntAct/BioGRID) [PMID 17715127, 25525879, 30649986]; IDH2 (IntAct) [PMID 25525879]; IVD (IntAct) [PMID 25525879]; LATS1 (BioGRID) [PMID 33945069]; LONP1 (IntAct) [PMID 25525879].
SIRT4 interacts with LRPPRC (IntAct) [PMID 25525879]; MCCC1 (IntAct) [PMID 25525879]; MCCC2 (IntAct) [PMID 25525879]; ME2 (IntAct) [PMID 25525879]; MIPEP (IntAct) [PMID 25525879]; MLYCD (IntAct) [PMID 25525879]; MMAA (IntAct) [PMID 25525879]; MRPL1 (IntAct) [PMID 25525879]; MRPL28 (IntAct) [PMID 25525879]; MRPL37 (IntAct) [PMID 25525879]; MRPL38 (IntAct) [PMID 25525879]; MRPL39 (IntAct) [PMID 25525879]; MRPL44 (IntAct) [PMID 25525879]; MRPS18B (IntAct) [PMID 25525879]; MRPS22 (IntAct) [PMID 25525879]; MRPS23 (IntAct) [PMID 25525879]; MRPS30 (IntAct) [PMID 25525879]; MRPS9 (IntAct) [PMID 25525879]; MTHFD1L (IntAct) [PMID 25525879]; MTNAP1 (IntAct) [PMID 25525879]; NADK2 (IntAct) [PMID 25525879]; NDUFS1 (IntAct) [PMID 25525879]; NDUFS2 (IntAct) [PMID 25525879]; NDUFV1 (IntAct) [PMID 25525879]; NIT1 (IntAct) [PMID 25525879].
SIRT4 interacts with NLRX1 (IntAct) [PMID 25525879]; NME2P1 (BioGRID) [PMID 26186194, 33961781]; NT5DC2 (IntAct) [PMID 25525879]; NT5DC3 (IntAct) [PMID 25525879]; OGDH (IntAct) [PMID 25525879]; PC (IntAct) [PMID 25525879]; PCCA (IntAct) [PMID 25525879]; PCK2 (IntAct) [PMID 25525879]; PDE12 (IntAct) [PMID 25525879]; PDHB (IntAct) [PMID 25525879]; PDHX (IntAct) [PMID 25525879]; PDP1 (IntAct) [PMID 25525879]; PITRM1 (IntAct) [PMID 25525879]; PMPCA (IntAct) [PMID 25525879]; PMPCB (IntAct) [PMID 25525879]; PPA2 (IntAct) [PMID 25525879]; PRDX3 (IntAct) [PMID 25525879]; PRDX5 (IntAct) [PMID 25525879]; PTCD3 (IntAct) [PMID 25525879]; PTEN (BioGRID) [PMID 30649986]; PYCR1 (IntAct) [PMID 25525879]; PYCR2 (IntAct) [PMID 25525879]; RARS2 (IntAct) [PMID 25525879]; SARS2 (IntAct) [PMID 25525879]; SHC1 (IntAct) [PMID 25525879].
SIRT4 interacts with SHMT2 (IntAct) [PMID 25525879]; SIRT3 (IntAct/BioGRID) [PMID 17715127]; SKP2 (IntAct/BioGRID) [PMID 22770219]; SLC25A5 (IntAct/BioGRID) [PMID 17715127]; SLC25A6 (IntAct/BioGRID) [PMID 17715127]; SNX3 (IntAct/BioGRID) [PMID 26186194, 28514442]; STOML2 (IntAct) [PMID 25525879]; SUCLA2 (IntAct) [PMID 25525879]; SUCLG2 (IntAct) [PMID 25525879]; TBRG4 (IntAct) [PMID 25525879]; THNSL1 (IntAct) [PMID 25525879]; TOMM40 (IntAct) [PMID 25525879]; TRAP1 (IntAct) [PMID 25525879]; TUFM (IntAct) [PMID 25525879]; VWA8 (IntAct) [PMID 25525879].